Set: Mature eosinophil - Large Intestine
Species: Homo sapiens
Database: Enrichr library HuBMAP ASCTplusB augmented 2022
Set type: marker genes of a cell type
Resource: https://hubmapconsortium.github.io/ccf-asct-reporter/

Genes (102):
RP11-270C12.3, RP11-282M16.1, RP11-288C17.3, RP11-291L22.9, PTGDR2, RP11-281O15.5, RP11-286N22.8, RP11-272L13.4, RP11-270B14.1, RP11-272P10.3, RP11-294C11.11, RP11-294C11.3, RP11-286H14.4, RP11-274B21.5, RP11-290H9.2, RP11-293B20.2, RP11-288H12.3, RP11-272G22.1, RP11-286H14.2, RP11-289E15.1, RP11-288D15.1, RP11-286H14.1, RP11-290L1.4, RP11-281P11.1, RP11-293I14.2,
RP11-271C24.3, RP11-274B21.13, RP11-289I10.2, RP11-290I21.2, RP11-290L7.5, RP11-272G22.2, RP11-274B21.2, RP11-283C24.2, RP11-293D9.2, RP11-284B18.3, RP11-293K19.1, RP11-272G22.3, RP11-272J7.6, RP11-274B21.12, RP11-290L7.3, RP11-293A21.2, RP11-271K11.5, RP11-281H11.2, RP11-274B21.1, RP11-273P3.1, RP11-285M22.2, RP11-290D2.5, RP11-28O3.1, RP11-282M24.1, RP11-289K10.1,
RP11-274B18.3, RP11-286B5.1, RP11-291L19.1, RP11-292K15.1, RP11-289I10.3, RP11-274E6.1, RP11-270M14.1, RP11-290O12.1, RP11-291C6.1, RP11-292I17.1, RP11-293B7.1, RP11-294C11.10, RP11-284H12.1, RP11-270F18.2, RP11-281B1.2, RP11-270L13.1, RP11-293F5.8, RP11-28P17.3, RP11-290L1.6, RP11-294C11.1, RP11-288C17.1, RP11-272M24.2, RP11-288G3.4, RP11-293G6__B.8, RP11-274B21.3,
RP11-288K12.1, RP11-272L13.2, RP11-291O7.1, RP11-292K15.2, RP11-274J15.2, RP11-281J9.1, RP11-274B21.4, RP11-291H24.1, RP11-285A15.1, RP11-284L19.1, RP11-289A15.1, RP11-28B23.1, RP11-290L1.7, RP11-290P14.2, RP11-281O15.7, RP11-292B8.2, RP11-287F9.1, RP11-288E14.2, ITGAM, RP11-281O15.2, RP11-287J9.1, RP11-288G3.3, RP11-271K11.6, RP11-274E7.1, RP11-274E7.2,
RP11-287D1.3, RP11-271K11.1
